# PMC2908618__F7

Organism: Homo sapiens
Source: Harmonizome dataset PFOCR Pathway Figure Associations 2024
Set type: pathway
Association: protein-pathway associations extracted from figures in published literature
Measurement: association by literature curation

Elucidating the CXCL12/CXCR4 Signaling Network in Chronic Lymphocytic Leukemia through Phosphoproteomics Analysis (Pathway Figure Optical Character Recognition, )

Genes (8):
MTOR, CXCR4, CXCL12, PDK1, MAPKAPK2, PDCD4, LSP1, PDK2

Study: PMC2908618
Link: https://pfocr.wikipathways.org/figures/PMC2908618__F7.html
